Organism: Homo sapiens
Source: Rat Genome Database disease ontology annotations
Evidence codes: IAGP association of genotype and phenotype

Genes annotated directly (1):
- CPT2 (carnitine palmitoyltransferase 2): IAGP from OMIM; IAGP from ClinVar PMID:10090476; IAGP from ClinVar PMID:17936304; 4 more

Disease: Encephalopathy, acute, infection-induced, 4
Identifier: DOID:9009375
Synonyms: IIAE4
Parent terms: is a brain disease
